ZBTB7A (zinc finger and BTB domain containing 7A)
Homo sapiens, ChEA3 tissue library, fibroblast

Content: genes co-expressed with the factor in samples of this tissue

Co-expressed genes (300):
NFIC, JMJD8, NFIX, NPRL3, XXBAC-BCX105D18.9, IER5L, TAF10, IL18BP, HOXC9, CCDC92, RP11-574K11.31, RPL28, ABHD17A, GS1-393G12.13, C8orf82, CCDC74BP1, GCC1, RNF187, YIPF2, SOX12, MBD2, EPN1, METRNL, CATSPERH, MARK4,
TRIOBP, TOLLIP, CBARP, WIZ, MAVS, BRI3, UBALD2, ZFPM1, CUEDC1, EPB41L1, SLC49A3, LTO1, LRP10, TLE5, MAN2B2, RAD9A, CDK11B, CTDNEP1, TREH, TRIM8, CAPN12, GPR62, BRICD5, IRS2, CYB5R3,
FUZ, PLCD3, IL17RA, SEC62, WASF2, MXD3, METRN, DDX54, ATP6V1C2, OTUD5, PPT2-EGFL8, CMIP, TNRC18, LMO4, STAB1, CAMK2N1, RAB11FIP3, HEBP2, CTD-2192J16.22, RARA, ZNF777, PGRMC2, RPS28, RNPEPL1, LDLRAD2,
NUMBL, LSMEM2, RP11-315D16.2, TWIST2, ZNF428, SORBS3, MGAT1, BCL9L, IFITM10, AKT2, POU2F2, DEGS2, PCSK7, CCDC107, RPLP1, WIPF2, NKX6-2, DGAT1, PLTP, FBRSL1, SUPT4H1, JDP2, TMEM79, LRFN3, RPL17-C18orf32,
KB-1027C11.4, CNTD1, CD72, WDTC1, OAF, PHLDA3, TGFB1, AP5Z1, SRC, HIC1, RRAGC, SIRPA, MT-ND6, MNT, CHRNE, PCGF2, CEBPB, EIF2S2, KLHL21, SKI, VEGFB, PNPLA2, MYL9, PIP5K1C, CTU1,
INF2, UBXN6, CIDEB, ZFAND3, CRTC1, SLC66A2, RXRA, PLEKHO1, AL928654.7, RP11-542C16.2, IER5, EIF5B, LAMP1, PDE4A, CIMIP2A, ANXA11, BRD4, TRNP1, MLLT1, FAM110A, AP2A2, RPS26, ATP2A1, PTCD1, PINK1,
SUFU, P2RY11, MYPOP, ZDHHC8, NCOR2, IRF2BPL, ZNF865, PLEKHM2, RNASEK-C17orf49, RALY, ZNF358, PABPN1, GNAI2, WIPI2, MTND6P4, CISD3, AC007192.4, VASN, SRPK2P1, DMWD, BRF2, PIPSL, NMT1, MRNIP, TMEM184A,
PACS1, GPAT4, ITGB5, ZMIZ2, CCR10, IQSEC1, PTMS, LRP3, HNRNPUL2, SSBP4, RP11-432F4.2, SAP30L, MEF2D, PRICKLE4, DNASE2, DLGAP4, PARVB, DOC2A, FZR1, FAM149B1, GDNF, PLBD2, KHSRP, LCMT2, RIN3,
PPDPF, BAHCC1, MTDH, UBE2I, EMILIN2, KIF1C, MGLL, RP11-47I22.4, NFATC4, IRX3, PEA15, EME1, CES2, RAB11B, EIF2S2P4, STK24, ERP29, HOXC6, RPL35A, OSBPL5, SLC2A4RG, PML, IRX5, ZDHHC14, RP11-54D18.4,
PLD4, APBB1IP, BASP1, TIMP2, WIPF1, GLIS2, CMTM7, TNFSF12, ZC3H18, CIC, PGAP6, RIPOR1, ABCF1, CDHR2, MAP3K3, SNX9, USF2, HS3ST3A1, ARHGAP23, TLN1, STAT6, SH3GL1, RPL23AP95, CTSB, ECI1,
RAB3IL1, ZNF598, UPF3AP3, ANP32B, PHYKPL, GRINA, SLC16A3, CDC42BPB, CARM1, ZFP36L1, ACTN4, SYDE1, JUN, SNX33, NSMF, PI4K2A, PRKACA, MAP2K7, GNA11, RMND5B, RPL3P4, KIAA0930, MAP4K4, TMEM140, ARPC5L,
HABP4, PDAP1, MXRA7, CLCN7, SH3KBP1, MACO1, MYO1C, TECPR2, CHMP4B, MLXIP, SCAF1, FBRS, FOXL2, MAP4, MICALL1, ELL, CLIP3, PTGDR2, AP3D1, MARK2, PAQR4, IRX2, MMACHC, DLEC1, ZHX3
